Organism: Saccharomyces cerevisiae S288C
Source: Saccharomyces Genome Database phenotype annotations

Genes whose perturbation gives this phenotype (1):
- WHI3 (mRNA-binding protein WHI3): null, classical genetics, rich medium, increased rate of whole-genome duplication to the diploid state PMID:23770701

Phenotype: polyploidy: increased rate
The gain of an entire set or sets of chromosomes beyond the usual complement.
